Organism: Schizosaccharomyces pombe
Source: PomBase single-locus phenotype annotations

Genes whose perturbation gives this phenotype (2):
- anc1 (ATP:ADP antiporter Anc1): anc1delta (deletion, cell growth assay) PMID:10082789
- sfh1 (RSC complex subunit Sfh1): sfh1-7 (amino_acid_mutation, Not assayed or wild type, cell growth assay) PMID:30155942; sfh1-13 (amino_acid_mutation, Not assayed or wild type, cell growth assay) PMID:30155942; sfh1-12 (amino_acid_mutation, Not assayed or wild type, cell growth assay) PMID:30155942

Phenotype: decreased cell population growth on raffinose carbon source
A vegetative cell population growth phenotype in which cell growth is decreased relative to normal under aerobic conditions and in a medium containing raffinose as the carbon source.
Identifier: FYPO:0001162
Synonyms: decreased vegetative cell growth on raffinose carbon source; reduced cell growth on raffinose carbon source
Parent terms: is a decreased vegetative cell population growth
Child terms with annotated genes: abolished cell population growth on raffinose carbon source (1)
